# HSP90 INHIBITOR XL888

Organism: Homo sapiens
Source: DGIdb

Targets (4):
- HSP90AA1 (heat shock protein 90 alpha family class A member 1): inhibitor; CancerCommons, TdgClinicalTrial
- NRAS (NRAS proto-oncogene, GTPase): JAX-CKB
- HSP90AB1 (heat shock protein 90 alpha family class B member 1): TdgClinicalTrial
- BRAF (B-Raf proto-oncogene, serine/threonine kinase): JAX-CKB
